Organism: Rattus norvegicus
Source: Gene Ontology annotations
Aspect: biological process
Evidence codes: ISO sequence orthology

Genes annotated directly (3):
- Frmpd1 (FERM and PDZ domain containing 1): acts upstream of or within, ISO
- Gnb5 (G protein subunit beta 5): acts upstream of or within, ISO
- Rgs9 (regulator of G-protein signaling 9): acts upstream of or within, ISO

GO term: light adaption
The ability of a photoreceptor to adjust to varying levels of light.
Identifier: GO:0036367
Parent terms: is a response to light intensity
